Organism: Homo sapiens
Source: Enrichr library Elsevier Pathway Collection
Set type: genes taking part in a curated pathway
Resource: http://www.transgene.ru/disease-pathways/

Genes (51):
- SMAD3 (SMAD family member 3)
- GRB2 (growth factor receptor bound protein 2)
- TGFBR1 (transforming growth factor beta receptor 1)
- EGF (epidermal growth factor)
- PROS1 (protein S)
- NFKBIA (NFKB inhibitor alpha)
- VEGFA (vascular endothelial growth factor A)
- XYLT1 (xylosyltransferase 1)
- SOS1 (SOS Ras/Rac guanine nucleotide exchange factor 1)
- TFPI (tissue factor pathway inhibitor)
- MAP2K3 (mitogen-activated protein kinase kinase 3)
- MAPK3 (mitogen-activated protein kinase 3)
- ERBB2 (erb-b2 receptor tyrosine kinase 2)
- SELP (selectin P)
- VCAM1 (vascular cell adhesion molecule 1)
- ICAM1 (intercellular adhesion molecule 1)
- MAPK14 (mitogen-activated protein kinase 14)
- TYK2 (tyrosine kinase 2)
- MAP2K2 (mitogen-activated protein kinase kinase 2)
- MAP2K1 (mitogen-activated protein kinase kinase 1)
- KDR (kinase insert domain receptor)
- PTGES2 (prostaglandin E synthase 2)
- SHC1 (SHC adaptor protein 1)
- MAPK1 (mitogen-activated protein kinase 1)
- TBXA2R (thromboxane A2 receptor)
- JAK2 (Janus kinase 2)
- PLCG1 (phospholipase C gamma 1)
- SELE (selectin E)
- TGFBR2 (transforming growth factor beta receptor 2)
- EDN1 (endothelin 1)
- MAP3K1 (mitogen-activated protein kinase kinase kinase 1)
- SRC (SRC proto-oncogene, non-receptor tyrosine kinase)
- DAXX (death domain associated protein)
- THBD (thrombomodulin)
- SP1 (Sp1 transcription factor)
- NOS3 (nitric oxide synthase 3)
- PROC (protein C, inactivator of coagulation factors Va and VIIIa)
- AKT1 (AKT serine/threonine kinase 1)
- YBX1 (Y-box binding protein 1)
- PDPK1 (3-phosphoinositide dependent protein kinase 1)
- MAP2K4 (mitogen-activated protein kinase kinase 4)
- MAP2K6 (mitogen-activated protein kinase kinase 6)
- PTGS2 (prostaglandin-endoperoxide synthase 2)
- PTGES (prostaglandin E synthase)
- PTGIS (prostaglandin I2 synthase)
- STAT1 (signal transducer and activator of transcription 1)
- MAP3K5 (mitogen-activated protein kinase kinase kinase 5)
- PROCR (protein C receptor)
- TGFB1 (transforming growth factor beta 1)
- RAF1 (Raf-1 proto-oncogene, serine/threonine kinase)
- NFATC2 (nuclear factor of activated T cells 2)

Gene list: Vascular Endothelial Cell Activation by Growth Factors
